Organism: Mus musculus
Source: Gene Ontology annotations
Aspect: biological process
Evidence codes: IBA biological aspect of ancestor; IDA direct assay; IEA electronic annotation; IGI genetic interaction; IMP mutant phenotype; ISO sequence orthology; ISS sequence or structural similarity

Genes annotated directly (27):
- Adh1 (alcohol dehydrogenase 1 (class I)): acts upstream of or within, IMP PMID:10358022; IMP PMID:12851412; IGI with Rbp1 (occurs in liver) PMID:15193143; IMP (occurs in liver) PMID:15193143 | involved in, IBA
- Adh4 (alcohol dehydrogenase 4 (class II), pi polypeptide): involved in, ISS; IEA; ISO
- Adh7 (alcohol dehydrogenase 7 (class IV), mu or sigma polypeptide): acts upstream of or within, IMP PMID:10358022; IMP PMID:10402668 | involved in, IBA; ISO; IEA
- Akr1b10 (aldo-keto reductase family 1, member B10): involved in, ISO; IEA
- Aldh1a1 (aldehyde dehydrogenase family 1, subfamily A1): acts upstream of or within, IMP PMID:12851412 | involved in, IEA
- Cyp1a1 (cytochrome P450, family 1, subfamily a, polypeptide 1): involved in, ISS; IEA; ISO
- Cyp1a2 (cytochrome P450, family 1, subfamily a, polypeptide 2): involved in, ISS; IEA; ISO
- Cyp1b1 (cytochrome P450, family 1, subfamily b, polypeptide 1): involved in, IDA PMID:15258110; IEA; ISO
- Fabp1 (fatty acid binding protein 1, liver): acts upstream of or within, IMP (occurs in hepatic stellate cell) PMID:30576225
- Lrat (lecithin-retinol acyltransferase (phosphatidylcholine-retinol-O-acyltransferase)): acts upstream of or within, IGI with Rbp4 PMID:18093970; IMP PMID:18093970 | involved in, IMP PMID:28758396; IEA; ISS; IBA; 1 more
- Plb1 (phospholipase B1): involved in, ISO; IEA
- Rbp1: acts upstream of or within, IGI with Adh1 (occurs in liver) PMID:15193143; IMP (occurs in liver) PMID:15193143; IMP PMID:15765518 | involved in, ISO
- Rbp4: acts upstream of or within, IGI with Lrat PMID:18093970 | involved in, IEA; ISO
- Rdh1: involved in, IBA; ISO
- Rdh10: involved in, IEA; ISO
- Rdh11: involved in, IMP PMID:29567832; ISS; IEA
- Rdh12: involved in, IDA PMID:22621924; ISS; IEA; ISO
- Rdh14: acts upstream of or within, IDA PMID:25533474 | involved in, IDA PMID:12226107
- Rdh16: involved in, IBA; IEA; ISO
- Rdh16f2 (RDH16 family member 2): involved in, ISO
- Rdh19: involved in, ISO
- Rdh7: involved in, IBA; IEA
- Rdh8: acts upstream of or within, IDA PMID:15755727 | involved in, IBA
- Rdh9: involved in, ISO
- Retsat: involved in, IDA PMID:15358783; IBA
- Rpe65 (retinal pigment epithelium 65): involved in, ISO; IEA
- Sdr16c5 (short chain dehydrogenase/reductase family 16C, member 5): involved in, IBA; IEA; ISO

Genes annotated directly: involved in, IEA (33):
Awat2, Dhrs7, Rdh13, Dhrs4, Ces2h, Ces2a, Akr1b8, Rdh5, Akr1b1, Ces2g, Dgat2, Ces1g, Ces1h, Ces1d, Dhrs3, Dhrs7l, Ces1f, Ces1a, Ces2c, Ces1c, Cel, Ces2e, Akr1b7, Ces1e, Lipe,
Aldh1a3, Dhrs2, Dgat1, Bco1, Pnpla2, Aldh1a2, Ces1b, Pnlip

Genes annotated directly: involved in, IBA (4):
- Sdr9c7 (4short chain dehydrogenase/reductase family 9C, member 7)
- Adh6a (alcohol dehydrogenase 6A (class V))
- Adh6b (alcohol dehydrogenase 6B (class V))
- Hsd17b6 (hydroxysteroid (17-beta) dehydrogenase 6)

GO term: retinol metabolic process
The chemical reactions and pathways involving retinol, one of the three compounds that makes up vitamin A.
Identifier: GO:0042572
Synonyms: retinol metabolism; vitamin A1 alcohol metabolic process; vitamin A1 alcohol metabolism; vitamin A1 metabolic process; vitamin A1 metabolism
Parent terms: is a retinoid metabolic process; is a primary alcohol metabolic process; is a hormone metabolic process; is a olefinic compound metabolic process
